Organism: Homo sapiens
Source: Harmonizome dataset GO Biological Process Annotations
Set type: biological process
Association: gene-biological process associations from curated gene annotations
Measurement: association by literature curation

Genes (7):
BMPR2, DSCAM, VEGFA, NRP1, SEMA5A, MEGF8, CXCL12

Set: positive regulation of axon extension involved in axon guidance
Any process that activates, maintains or increases the frequency, rate or extent of axon extension involved in axon guidance. (Gene Ontology, GO_0048842)
Link: http://amigo.geneontology.org/amigo/term/GO:0048842
